apoptotic nuclear changes
Bos taurus, Gene Ontology annotations

Alterations undergone by nuclei at the molecular and morphological level as part of the execution phase of apoptosis.

Identifier: GO:0030262
Parent terms: is a cellular component disassembly involved in execution phase of apoptosis
Child terms with annotated genes: apoptotic DNA fragmentation (11); apoptotic chromosome condensation (2)
Aspect: biological process
Evidence codes: IEA electronic annotation

Genes annotated directly (3):
- ACVR1C (activin A receptor type 1C): involved in, IEA
- BLCAP (BLCAP apoptosis inducing factor): involved in, IEA
- CDK5RAP3 (CDK5 regulatory subunit associated protein 3): involved in, IEA

Further genes annotated to more specific terms (13):
DFFA, DFFB, DICER1, DNASE1L3, DNASE2, DNASE2B, ENDOG, ERN2, EXOG, FOXL2, NME1, TOP2A, VPS54
